Gene list: endothelin
Species: Homo sapiens
Database: Harmonizome dataset GeneRIF Biological Term Annotations
Set type: biological term
Association: gene-biological term associations from literature-supported statements describing functions of genes
Measurement: association by literature curation

Genes (36):
- ACE (angiotensin I converting enzyme)
- ADIPOQ (adiponectin, C1Q and collagen domain containing)
- ADM (adrenomedullin)
- AGT (angiotensinogen)
- APOE (apolipoprotein E)
- CALM1 (calmodulin 1)
- CCR7 (C-C motif chemokine receptor 7)
- CDC42 (cell division cycle 42)
- CRH (corticotropin releasing hormone)
- CXCL8 (C-X-C motif chemokine ligand 8)
- DRD3 (dopamine receptor D3)
- E2F2 (E2F transcription factor 2)
- ECE1 (endothelin converting enzyme 1)
- ECE2 (endothelin converting enzyme 2)
- EDN1 (endothelin 1)
- EDN2 (endothelin 2)
- EDN3 (endothelin 3)
- EDNRA (endothelin receptor type A)
- EDNRB (endothelin receptor type B)
- EGFR (epidermal growth factor receptor)
- GNA12 (G protein subunit alpha 12)
- GNA13 (G protein subunit alpha 13)
- GRK2 (G protein-coupled receptor kinase 2)
- HOXA10 (homeobox A10)
- MITF (melanocyte inducing transcription factor)
- MME (membrane metalloendopeptidase)
- NCK1 (NCK adaptor protein 1)
- NFATC1 (nuclear factor of activated T cells 1)
- OPRM1 (opioid receptor mu 1)
- PIK3CG (phosphatidylinositol-4,5-bisphosphate 3-kinase catalytic subunit gamma)
- PPP3R1 (protein phosphatase 3 regulatory subunit B, alpha)
- SPP1 (secreted phosphoprotein 1)
- TGFB1 (transforming growth factor beta 1)
- TNC (tenascin C)
- VEGFA (vascular endothelial growth factor A)
- VEGFC (vascular endothelial growth factor C)
